TBX5 (T-box transcription factor 5)
Homo sapiens, ChEA3, Enrichr query co-occurrence library

Content: the 300 genes that most often appear with the factor in gene lists submitted for enrichment analysis

Co-occurring genes (298):
TBX3, GATA4, PITX2, GATA6, SLC6A2, NR2F2, DLEC1, OSER1, PXDN, RYR2, PDGFRA, HAND2, SLIT1, EBF2, CXCL10, MEIS1, EGR1, TBX15, WT1, KIF26B, LPAR1, RUNX1, KLF4, PTP4A3, MEIS2,
FOXF2, ESRRG, TBX18, TBX4, WNT5A, SOX9, TBX2, EBF1, PRRX1, FGFR2, SFRP2, ESR1, DDR2, TWIST1, GATA3, SERPINB8, NTM, TBX20, ZIC1, KCNMA1, MAFB, EBF3, DES, CDH13, MECOM,
PITX1, FOXF1, NTRK2, PCDH7, RBFOX1, PAX3, MYOCD, MEOX2, PROX1, PAX6, CXCL12, FOS, BDNF, NELL2, NFIA, TCF21, GLI2, TFAP2A, NR2F1, SLIT2, SOX11, MEF2C, GATA2, CDH2, MRTFA,
COL1A1, NCAM1, EMX2, FLRT2, SOX17, DPYSL2, ISL1, FOXA2, NPRL3, ATF3, PPARG, COL1A2, PRKG1, MSX1, MITF, VCAN, SOX6, SPON1, SMOC2, HMCN1, IGFBP5, EN1, MSX2, TINAGL1, CDH11,
DCN, COL5A1, ERG, ETS1, PAX2, CACNA1C, TIMP3, ZEB2, LEF1, RUNX1T1, PRDM16, ID4, CHD6, SOX5, ZBTB16, ROBO2, ONECUT2, SFRP1, ADRA1D, LGALSL, SALL1, GFRA1, BMP7, NFIB, HOOK2,
RARB, LMX1A, SOX2, ZFPM2, EPHA4, GATA5, IGF1, HHAT, ALX4, EDNRA, SLC8A1, HOOK1, CACNA1A, COL12A1, EPHA7, RELN, FBN2, SVEP1, COL14A1, COL6A3, PAX7, FOXC1, IRX3, AURKB, IRX1,
FLNC, CASZ1, LAMA2, PRDM1, ZFHX3, BMP4, NRXN1, LOXL2, NRN1, ANK1, FGFR1, PGR, EOMES, IRX2, TMEM132C, CREB5, ALDH1A2, ANGPT1, TCF7L2, POSTN, SDK1, NAV2, IGF2, COL3A1, PCDHGA5,
NRG1, FN1, CELSR1, NFIX, COMP, OSR2, AFF3, TENM4, FLI1, HOXC4, FLT1, WNT2, CADM1, BCL11B, ACTA2, CPA4, HOXD10, SMAD6, TNXB, CACNA1E, SHOX2, CCND2, RUNX2, TWIST2, POPDC1,
MME, PBX1, PAX9, EDNRB, PLPPR3, BMP2, CADPS2, HOXC6, EPHA3, SIM2, DPP6, OPCML, GRIK5, FBN1, NFATC2, ADGRD1, EGR3, HOXC10, EPAS1, EN2, FOXP2, EFEMP1, SMIM29, NR4A2, NTRK3,
RBMS3, ZIC4, EYA4, DSP, PGM5, CELF2, PTPRD, FZD9, CYP1B1, ACTC1, ETV1, IRX4, OTX2, NTF3, SNAI2, AGTR1, CLSTN2, EGR2, MYC, TNS1, FOXP1, DKK3, PCDHB16, TBX1, TFAP2B,
CDH19, NCOA3, LIMCH1, BHLHE40, EPHB1, SIM1, CADPS, HSPB7, PDE1C, CAV1, HAND1, SGCD, C1QTNF1, TFAP2C, MFAP4, TTN, JPH2, FAT4, FRZB, CSMD1, TRHDE, HOXB3, LTBP1, PRDM6, ITGA8,
PAX5, JUN, GALNTL6, NELL1, SORBS2, NRP1, HEY2, FGF12, COLEC12, LMOD1, FMO4, LMX1B, SEMA6D, CCN1, TNC, RUNX3, HOXA5, IRF8, ACTA1, LGALS12, ACTN2, FHOD3, HOXA10
